Organism: Homo sapiens
Source: ChEA3 tissue library, prostate
Content: genes co-expressed with the factor in samples of this tissue

Co-expressed genes (300):
ZNF750, DUOXA1, GRB7, B3GNT8, APOL1, EPS8L1, ELF3, PPP1R15A, PRSS22, PIK3IP1, PDLIM4, NECTIN4, HLA-E, B4GALNT3, KLF4, PIM1, VILL, KRT16P3, KRT17P1, DEFB1, IRF2, KRT4, KRT13, TRPV4, HCG4B,
ARRDC2, ADM, KRT23, GABRR2, CLDN4, KRT17P2, DHRS3, IFNGR2, TMPRSS4, RAPGEFL1, PHF1, SDCBP2, WFDC2, RHCG, EYA2, SLC25A28, DUOX1, GRHL1, HCG4P11, GARIN4, LRRC8A, BHLHE40, TACSTD2, TPSP2, CAPN14,
TEAD3, TRIM29, GGT6, KRT15, HAPLN3, SCGB1A1, DTX4, FOXI2, TGM5, DEDD2, SRPX2, FXYD3, AC011513.3, MUC20, INPP1, RIPK4, DUOX2, TNFAIP2, GRHL3, OVOL1, AC015688.3, IER5, PRKD2, FAM193B, PTPRH,
VGLL1, DUOXA2, NR1D1, FA2H, MUC20P1, ZFP36L1, LYPD3, SULT2B1, SEMA3B, ZBTB7C, HCAR3, HLA-G, YPEL3, CX3CL1, CDC50B, A4GALT, LGALS3, HLA-H, PGLYRP3, TYMP, MAP3K8, IER2, PXDC1, FOXQ1, RNF39,
RASSF5, PPL, DHX58, PPP1R13L, GPX2, CYP2AB1P, GNA15, EPHX3, ARHGAP27, ALS2CL, HCG4P3, PIM3, CPXM1, JUNB, SCGB3A1, KRT19P1, LIPH, CCDC120, RDH13, MYZAP, ECM1, ETS2, HLA-A, CEBPD, NRARP,
AC234582.2, KCNN4, CRABP2, TRIM31, RHBDF1, HLA-B, IFFO2, WNT5B, CD40, CDC42EP5, SRC, ST6GALNAC2, EFNA1, LPAR6, CEACAM7, NECTIN2, CRYBG2, KLF5, CRYAB, TMBIM1, TAP1, RHOV, LDAF1, MMP28, ITM2B,
SMIM5, TBC1D3D, CWC25, CLCA4, PLEKHG6, PISD, RP11-314N13.10, FOXN1, CYTH1, MDFI, AC069513.1, IL4R, AQP3, FGFR3, CDK18, PADI1, TRIP10, CD82, ABI1, SPRR2G, CASP1, ZNF395, NDRG2, KANK1, CDKN1C,
OAF, MAB21L4, VSIG2, GLUL, EZR, EPAS1, ZFP36L2, GATA3, SERPINB3, CBLC, ASS1, NYNRIN, PHYHIP, SMURF1, SNX9, KRT78, HDAC5, HSPB8, DUSP5, CYP4F12, MVP, UBALD2, DUSP1, SHC2, INSYN1,
MUC4, PLEKHF1, EPHB6, AKR1C2, AMN, STING1, CH17-431G21.1, C10orf55, SPSB3, LOXL4, FBXO32, S100P, FGFR2, KLK11, IL20RA, ERCC5, GABRE, CTDSP2, SERPINB1, NDRG1, GCOM1, CASP1P2, SPRR3, IRF9, YPEL5,
TJP2, CHKB, ARHGAP23, TBC1D3C, AKR1C1, SPINK5, RTP4, MOB2, FRMD4B, TCIRG1, B3GNT3, TTC9, NTN4, GBP2, HSPA1B, SBSN, MAP1LC3A, KRT17P3, CYBA, NCCRP1, PCDH1, GPR87, STAT6, HCG4P8, EVA1C,
HCG4P7, FSTL1, HCAR2, RASSF7, PML, APOL3, OR2I1, BICD1P1, KCND1, ADAM8, CPT1B, PSMB8, CYP27A1, EBF4, GPR15LG, MTCO1P40, OFD1, BICDL2, ADGRF4, IRF6, HLA-C, UPK3BP1, ZNF219, ARGLU1, UBD,
CYP2A6, SMAD3, JUN, RGCC, MPZL2, MSLN, RARG, C15orf62, GADD45B, HDAC7, SLC4A11, LBH, HK2P1, MYH14, TMEM43, PSTPIP2, HSPA1A, PNRC1, PHETA2, LCN1P1, KRT19, AMPD3, CEACAM5, SELENOW, TLE2

Transcription factor: HES1 (hes family bHLH transcription factor 1)
